Organism: Rattus norvegicus
Source: Gene Ontology annotations
Aspect: molecular function
Evidence codes: EXP inferred from experiment; IDA direct assay; IEA electronic annotation; ISO sequence orthology; ISS sequence or structural similarity

Genes annotated directly (2):
- Faah (fatty acid amide hydrolase): enables, IEA
- Naaa (N-acylethanolamine acid amidase): enables, EXP PMID:11463796; EXP PMID:15655246; IDA PMID:22860206; IEA; 2 more

GO term: N-(long-chain-acyl)ethanolamine deacylase activity
Catalysis of the reaction: H2O + N-(long-chain-acyl)ethanolamine = ethanolamine + a fatty acid.
Identifier: GO:0047412
Synonyms: acylethanolamine amidase activity; N-(long-chain-acyl)ethanolamine amidohydrolase activity; N-acylethanolamine amidohydrolase activity
Parent terms: is a hydrolase activity, acting on carbon-nitrogen (but not peptide) bonds, in linear amides
